# MOLM-13

Organism: Homo sapiens
Source: Enrichr library DepMap CRISPR GeneDependency CellLines 2023
Set type: genes whose CRISPR knockout reduces the fitness of a cancer cell line
Resource: https://depmap.org/

Genes (712):
ABHD11, ABHD12, ACAD9, ACD, ACSL4, ADSS2, AFF3, AHCYL1, AIFM1, AK2, AKIRIN1, AKT2, ALAD, ALAS1, AMY2A, ANAPC7, ANKRD49, ANKRD52, AP1G1, AP1M1, APOC1, AQP10, AQP12B, AQP7, ARF1,
ARF6, ARHGAP45, ARHGEF5, ARID2, ARMH3, ATIC, ATP1B3, ATP23, ATP2B1, ATP5ME, ATP5MGL, ATP5PF, ATP6V0E1, ATRX, ATXN2L, AURKAIP1, BAP1, BAZ1B, BCL2, BCS1L, BLTP2, BORCS8, BRAP, BRD7, BRD9,
BRIP1, BRK1, BRMS1, BRPF1, BTAF1, C10orf88, C17orf58, C18ORF21, C1QTNF9B, CAB39, CAD, CADM4, CAMLG, CARM1, CATSPER1, CBFB, CBLL1, CBX1, CCDC137, CCDC144A, CCDC22, CCDC9, CCL4, CCND2, CCND3,
CCNL2, CCNT1, CD37, CDC42SE1, CDCA3, CDK13, CDK6, CDS2, CEBPA, CERS2, CHCHD3, CHD8, CHRAC1, CHTF18, CHTF8, CHTOP, CITED2, CKS2, CLK2, CNEP1R1, CNOT11, CNOT2, CNOT4, CNOT9, COA3,
COA5, COA6, COA7, COASY, COG4, COG5, COMMD3, COQ10B, COQ2, COQ5, COQ7, COX11, COX15, COX18, COX4I1, COX5B, COX6B1, COXFA4, CPAMD8, CPNE7, CPOX, CS, CSDE1, CSPP1, CTC1,
CTDNEP1, CTDSPL2, CUL2, CXCL2, CYB5B, CYC1, CYP2A13, CYP4F11, DACH1, DAZAP1, DCPS, DDN, DDX17, DDX31, DENND4A, DEPDC5, DHODH, DICER1, DIDO1, DLD, DLST, DMAC1, DNLZ, DOLPP1, DOT1L,
DPH1, DPH2, DPH5, DPH6, DPY30, DRAP1, DSCC1, DUXA, DXO, DYRK1A, E2F3, EED, EEFSEC, EEIG2, EHMT2, EIF2AK4, EIF3L, EIF5AL1, EIF5B, ELOA, ELOVL1, EMC1, EMC4, EMC6, EMC8,
EMSY, ENO1, ENSA, EP300, EPN1, ERCC4, EXOC8, FAAP100, FAF2, FAM174C, FAM50A, FAM86B2, FANCA, FANCC, FANCD2, FANCE, FANCF, FANCG, FANCI, FANCL, FARS2, FBLIM1, FBXL6, FBXO11, FBXO7,
FDX1, FH, FLI1, FLT3, FOSL2, FOXRED1, FPGS, FZR1, GAB2, GALE, GART, GATAD1, GATAD2A, GCN1, GCSH, GET1, GET4, GFI1, GFM1, GJA3, GLI4, GLMN, GLRX3, GLRX5, GLTP,
GNB1, GNG5, GOLGA6L6, GOLGA8M, GON4L, GOT2, GPAT2, GPIHBP1, GPRIN2, GTF2H5, H2AC25, H2AC7, H2AC8, H2BC14, H2BC17, H2BC3, H3-3B, H3C4, H3C7, HAPLN2, HARS2, HDAC8, HDGFL2, HEATR3, HEATR5B,
HECTD3, HEMK2, HGH1, HLA-C, HMBS, HNRNPA1L2, HNRNPA2B1, HNRNPD, HNRNPR, HOXD13, HSD17B10, HSF1, HSPA14, HTRA2, HUS1, IBA57, IFITM2, IGF2BP2, IKZF1, IMMT, IMPDH2, IPPK, IQGAP3, IREB2, IRF2BP2,
IRF8, IRS2, ISCA1, ISYNA1, ITM2B, ITPK1, IWS1, JADE2, JAZF1, JMJD1C, JMJD6, JPH1, JUND, KAT2A, KAT6A, KAT7, KATNB1, KIF18B, KMT2A, KMT2D, KMT5B, KRAS, KRT33A, KRTAP10-9, KRTAP4-3,
KRTAP5-1, KXD1, LAGE3, LAMTOR4, LARS2, LDLR, LEO1, LGALS7B, LGALS9, LIAS, LIG3, LIPT1, LIPT2, LLPH, LMNA, LPCAT3, LRP8, LSM12, LST1, LTB4R2, LYPLA1, MAML1, MAP3K20, MARCHF5, MARCHF6,
MARCHF9, MBD2, MBNL1, MBTD1, MBTPS2, MCMBP, MDH2, MDK, MDM2, MDM4, MEA1, MEAF6, MED10, MED13L, MED15, MED19, MED23, MED24, MED25, MED7, MEF2C, MEF2D, MEIS1, MEN1, METTL1,
METTL15, MGAT1, MICOS10, MICOS13, MICU1, MIOS, MLX, MMGT1, MMP23B, MNT, MON2, MRE11, MRGPRX3, MROH6, MRPL12, MRPL15, MRPL16, MRPL17, MRPL23, MRPL24, MRPL28, MRPL3, MRPL40, MRPL46, MRPL47,
MRPL48, MRPL50, MRPL54, MRPL58, MRPL9, MRPS15, MRPS18B, MRPS25, MRPS30, MRPS31, MRPS35, MRPS6, MRPS7, MRTFA, MTA2, MTCH2, MTF1, MTHFD1, MTO1, MUC20, MXRA7, MYB, MYBL2, MYG1, MZT2A,
NAMPT, NAPRT, NASP, NCKAP1L, NCOA4, NDUFA1, NDUFA10, NDUFA13, NDUFA2, NDUFA5, NDUFA6, NDUFA8, NDUFA9, NDUFAF3, NDUFAF7, NDUFB11, NDUFB2, NDUFB4, NDUFB5, NDUFB6, NDUFB8, NDUFC1, NDUFS1, NDUFS2, NDUFS3,
NDUFV1, NDUFV2, NFATC2IP, NFKBIE, NIPBL, NME2, NMNAT1, NPEPPS, NSMCE1, NSMCE4A, NSUN5, NUDT16L1, NUTM2A, OGA, OLA1, OR10H1, OR1D5, OR1E2, OR2M7, OR2T2, OR2T27, OR2T29, OR2T35, OR4N2, OR8A1,
PAGR1, PAPOLA, PARN, PAXIP1, PCNP, PDCD5, PDCD6, PDCD6IP, PDCL, PDS5A, PDSS1, PDZK1, PEDS1, PET117, PFAS, PFKFB4, PHF12, PI4KB, PIK3CD, PIK3R4, PLAGL2, PLG, PNKP, POGZ, POLE3,
POLG2, POLR1G, POM121, POT1, PPA2, PPCDC, PPIAL4G, PPL, PPM1D, PPM1G, PPP6C, PRCC, PRDM10, PRDX2, PRKAA1, PRKAR1A, PRPF39, PRR22, PSG2, PSIP1, PSMF1, PSMG1, PSPC1, PTAR1, PTBP1,
PTMS, PTOV1, PTTG1, PYURF, QRICH1, QRSL1, RAB10, RAB11A, RAB5C, RAB7A, RABIF, RAC3, RASA4, RBM12, RBM15, RBM34, RBM5, RBSN, RCC1L, RCOR1, RCOR2, REM1, RER1, RFK, RFWD3,
RHBDF1, RHOA, RHOF, RHPN1, RILP, RMI2, RNASEH2A, RNASEH2C, RNF11, RNF40, RPIA, RPS6KA1, RPS6KB1, RRP36, RSPH9, RSRC2, RTN4IP1, RUNX2, S100A11, SAMD4B, SCG5, SCO1, SCRN2, SDHA, SDHAF2,
SDHB, SEC14L1, SEPHS2, SEPSECS, SERF2, SETD1B, SETD2, SETDB1, SH3GL1, SHC1, SIGLEC11, SIK3, SIMC1, SINHCAF, SLC25A26, SLC25A38, SLC25A51, SLC38A2, SLC3A2, SLC4A7, SLC52A2, SLC5A3, SLC7A5, SLX4, SMARCC1,
SMARCD1, SMARCD2, SMPD2, SMS, SP1, SP3, SPAG5, SPI1, SPINT1, SPTSSA, SREBF1, SREK1, SRPK1, SRRD, SRRM2, STAG2, STAT5A, STAT5B, STEAP3, STK11, STN1, STRADA, SUPT20H, SUPT7L, SUZ12,
SYNCRIP, TACC3, TADA1, TADA2A, TADA2B, TADA3, TAF1D, TAF5L, TAF6L, TAFAZZIN, TBCK, TBL1XR1, TCEA1, TCF12, TCF3, TCF7, TEFM, TEN1, TFAP4, TGFBRAP1, TIMM17A, TIMMDC1, TIPARP, TIPRL, TLCD1,
TMEM127, TMEM164, TMEM167A, TMEM208, TMEM240, TMEM276, TMEM69, TMEM97, TMSB10, TMX1, TMX2, TOX4, TPGS1, TPRKB, TREML2, TRIM33, TRIP13, TRIR, TRMT10C, TRNAU1AP, TSC1, TSC2, TSFM, TSLIG3B, TSPYL5,
TSR3, TWF1, TWNK, TYRO3, UBAP2L, UBE2G2, UBE2J2, UBE2S, UBE2T, UFL1, UFM1, UMPS, UQCC3, UQCR10, UQCR11, UQCRB, UQCRQ, UROS, USP1, USP17L13, USP18, USP32, UTP14A, VCPIP1, VDAC2,
VEZF1, VEZT, VMA21, VPS29, VPS37B, VPS45, VPS8, VTI1B, WAC, WAPL, WARS2, WASHC2C, WASHC3, WDR44, WDR48, WSB1, XKR7, XRCC2, XRCC4, YEATS2, YME1L1, ZC3H13, ZEB2, ZFAND5, ZFC3H1,
ZFP36, ZFP36L2, ZFP64, ZMYND8, ZNF143, ZNF217, ZNF622, ZNF687, ZNF705B, ZNF771, ZNHIT1, ZSWIM8
